syndromic X-linked intellectual disorder Lujan-Fryns-type
Drosophila melanogaster, Alliance of Genome Resources disease annotations

A syndromic X-linked intellectual disability that is characterized by a tall, marfanoid stature, distinct facial dysmorphism and behavioral problems and that has material basis in hemizygous mutation in the MED12 gene on chromosome Xq13. Opitz-Kaveggia syndrome is an allelic disorder with an overlapping phenotype.

Identifier: DOID:0080985
Synonyms: Lujan-Fryns syndrome; Lujan syndrome; Marfanoid habitus, mild general hypotonia, hypernasal voice, normal testicular size, and distinct craniofacial anomalies; MRXSLF; syndromic X-linked intellectual developmental disorder, Lujan-Fryns type; X-Linked Intellectual Deficit with Marfanoid Habitus
Parent terms: is a syndromic X-linked intellectual disability; is a X-linked recessive disease; is a Marfan syndrome; is a Craniofacial Abnormalities
Evidence codes: IEA electronic annotation

Associated genes (1):
- kto (kohtalo): implicated via orthology, IEA based on MED12 (Hsa)
